Organism: Homo sapiens
Source: Harmonizome dataset COMPARTMENTS Curated Protein Localization Evidence Scores
Set type: cellular component
Association: protein-cellular component associations by integrating evidence from manual literature curation
Measurement: association by literature curation

Genes (12):
LEMD2, LBR, LEMD3, SYNE4, P2RX4, P2RX6, P2RX5, P2RX7, P2RX2, P2RX3, P2RX1, SUN1

Gene list: nuclear membrane part
Any constituent part of the nuclear membrane, the envelope that surrounds the nucleus of eukaryotic cells. (Gene Ontology, GO_0044453)
